Curated Gene Ontology annotations of one organism
Evidence codes: ISS sequence or structural similarity

axonal transport of mitochondrion (biological process, GO:0019896)
- HIF1A (Hypoxia-inducible factor 1-alpha): involved in, ISS

cellular response to hypoxia (biological process, GO:0071456)
- HIF1A: involved in, ISS

intracellular glucose homeostasis (biological process, GO:0001678)
- HIF1A: involved in, ISS

positive regulation of DNA-templated transcription (biological process, GO:0045893)
- HIF1A: involved in, ISS

positive regulation of cytokine production involved in inflammatory response (biological process, GO:1900017)
- HIF1A: involved in, ISS

positive regulation of transcription by RNA polymerase II (biological process, GO:0045944)
- HIF1A: involved in, ISS

regulation of gene expression (biological process, GO:0010468)
- HIF1A: involved in, ISS

regulation of glycolytic process (biological process, GO:0006110)
- HIF1A: involved in, ISS

regulation of protein neddylation (biological process, GO:2000434)
- HIF1A: involved in, ISS

response to hypoxia (biological process, GO:0001666)
- HIF1A: involved in, ISS

response to reactive oxygen species (biological process, GO:0000302)
- HIF1A: involved in, ISS

DNA-binding transcription factor activity (molecular function, GO:0003700)
- HIF1A: enables, ISS

protein heterodimerization activity (molecular function, GO:0046982)
- HIF1A: enables, ISS

sequence-specific DNA binding (molecular function, GO:0043565)
- HIF1A: enables, ISS

transcription coactivator binding (molecular function, GO:0001223)
- HIF1A: enables, ISS

cytosol (cellular component, GO:0005829)
- HIF1A: located in, ISS

nuclear speck (cellular component, GO:0016607)
- HIF1A: located in, ISS

nucleus (cellular component, GO:0005634)
- HIF1A: located in, ISS

Organism: Eospalax fontanierii baileyi
